Organism: Candida albicans SC5314
Source: Gene Ontology annotations
Aspect: molecular function
Evidence codes: IMP mutant phenotype

Genes annotated directly (1):
- CAALFM_C704310CA (uncharacterized protein): enables, IMP PMID:19289605

GO term: gamma-butyrobetaine dioxygenase activity
Catalysis of the reaction: 2-oxoglutarate + 4-(trimethylammonio)butanoate + O2 = carnitine + CO2 + succinate.
Identifier: GO:0008336
Synonyms: g-butyrobetaine dioxygenase activity; gamma-butyrobetaine,2-oxoglutarate dioxygenase activity
Parent terms: is a 2-oxoglutarate-dependent dioxygenase activity
